Gene list: graft vs host disease
Species: Homo sapiens
Database: Harmonizome dataset GAD Gene-Disease Associations
Set type: disease
Association: gene-disease associations curated from genetic association studies
Measurement: genetic association by data aggregation from genome-wide association and other genetic association studies

Genes (65):
POLD1 MADCAM1 IFNA1 PCNA PNKP PECAM1 HLA-DQA1 CCL2 SMAD3 FEN1 HLA-DRB1 POLI POLD2 PARP1 UGT2B17 MTHFR RFC2 VDR HLA-A HLA-DQB1 IL10RB ANKRD62P1-PARP4P3 IL23R TGFB1 MPG
HLA-B IL6 IL10 UNG NOD2 RFC4 CCL5 IL4 POLE LIG1 OGG1 MUTYH CCR5 HLA-DPB1 ARHGAP45 LIG3 MBD4 TDG SP110 MYO1G RFC3 APEX1 POLB HMHB1 TNFRSF1A
HLA-C SMUG1 XRCC1 RFC1 PUM3 BCL2A1 LCT LTA TNFRSF1B RFC5 AKAP13 KIR3DS1 NTHL1 HLA-E TNF
